GO term: mCRD-mediated mRNA stability complex
Species: Canis lupus familiaris
Database: Gene Ontology annotations
Description: A protein complex that binds to, and promotes stabilization of, mRNA molecules containing the major coding region instability determinant (mCRD) by bridging the mCRD domain and the poly(A) tail of the mRNA. In human, it consists of CSDE1, HNRPD, PABPC1, PAIP1 and SYNCRIP.
Identifier: GO:0106002
Synonyms: major coding region determinant of instability-mediated mRNA stability complex; major coding region instability determinant-mediated mRNA stability complex; major coding region instability determinant-poly(A)-bridging complex; major coding-region determinant of instability - poly(A) tail-bridging complex; mCRD-poly(A)-bridging complex
Parent terms: is a protein-containing complex; part of cytosol
Aspect: cellular component
Evidence codes: IBA biological aspect of ancestor; IEA electronic annotation

Genes annotated directly (3):
- CSDE1 (cold shock domain containing E1): part of, IBA; IEA
- HNRNPD (heterogeneous nuclear ribonucleoprotein D): part of, IEA
- SYNCRIP (synaptotagmin binding cytoplasmic RNA interacting protein): part of, IEA
